Organism: Homo sapiens
Source: Probes & Drugs

Targets (4):
- MC1R (melanocortin 1 receptor): cellular pActivity 10.0
- MC3R (melanocortin 3 receptor): cellular pActivity 9.64
- MC4R (melanocortin 4 receptor): biochemical pActivity 9.58; cellular pActivity 9.51
- MC5R (melanocortin 5 receptor): cellular pActivity 9.77

Compound: NDP-SYSMEHFRWGKPVG
